Organism: Pristionchus pacificus
Source: WormBase anatomy annotations

Genes expressed here (1):
- Ppa-obi-1: uncertain, WBPaper00045871

Structure: neuronal sheath cell
a structural (glial) cell which forms an specialized environment surrounding the sensory ending(s) of one or more neurons; sometimes accompanied by a more distal socket cell.  In early development of the sensory nerves and of the nerve ring some sheath cells (cephalics and labials) may also provide a substrate for axon guidance
Identifier: WBbt:0005811
Parent terms: is a interfacial epithelial cell; is a accessory cell
Child terms with annotated genes: amphid sheath cell (1)
